GO term: ganglioside binding
Species: Canis lupus familiaris
Database: Gene Ontology annotations
Description: Binding to a ganglioside, a ceramide oligosaccharide carrying in addition to other sugar residues, one or more sialic acid residues.
Identifier: GO:0035594
Parent terms: is a glycosphingolipid binding; is a ceramide binding
Child terms with annotated genes: ganglioside GM1 binding (3); ganglioside GM2 binding (1); ganglioside GM3 binding (1); ganglioside GT1b binding (2); ganglioside GP1c binding (1)
Aspect: molecular function
Evidence codes: IEA electronic annotation

Genes annotated directly (1):
- CLIP3 (CAP-Gly domain containing linker protein 3): enables, IEA

Further genes annotated to more specific terms (3):
RTN4R, EPDR1, PSAP
